GO term: bisphosphoglycerate 3-phosphatase activity
Species: Homo sapiens
Database: Gene Ontology annotations
Description: Catalysis of the reaction: (2R)-2,3-bisphosphoglycerate + H2O = (2R)-2-phosphoglycerate + phosphate.
Identifier: GO:0034417
Parent terms: is a phosphatase activity
Aspect: molecular function
Evidence codes: IDA direct assay; IEA electronic annotation

Genes annotated directly (1):
- MINPP1 (multiple inositol-polyphosphate phosphatase 1): enables, IDA PMID:18413611; IEA
